GO term: cell cortex of non-growing cell tip
Species: Schizosaccharomyces pombe
Database: Gene Ontology annotations
Description: The region directly beneath the plasma membrane at the cell tip at which no growth takes place.
Identifier: GO:0140472
Parent terms: is a cell cortex of cell tip; part of non-growing cell tip
Aspect: cellular component
Evidence codes: IDA direct assay

Genes annotated directly (4):
- cyk3 (cytokinesis protein Cyk3): is active in, IDA (existence overlaps mitotic interphase) PMID:23093943
- dis2 (type 1 serine/threonine-protein phosphatase catalytic subunit Dis2): is active in, IDA PMID:17895368
- kin1 (MARK/PAR-1 kinase Kin1): is active in, IDA (existence overlaps mitotic G2 phase) PMID:19597328
- rgf1 (RhoGEF family guanine nucleotide exchange factor Rgf1): is active in, IDA PMID:16421249
